Organism: Rattus norvegicus
Source: Rat Genome Database disease ontology annotations
Evidence codes: ISO sequence orthology

Genes annotated directly (1):
- Atp7a (ATPase copper transporting alpha): ISO from ClinVar PMID:28492532

Disease: autosomal dominant distal hereditary motor neuronopathy 1
An autosomal dominant distal hereditary motor neuronopathy that is characterized by progressive distal motor weakness and muscular atrophy of the peripheral nervous system without sensory impairment, that is caused by anterior horn cell degeneration and that has material basis in heterozygous 1.35-Mb DNA insertion on chromosome 7q34-q36.2. This structural variant (SV) results in the production of a novel gene-intergenic fusion transcript, UBE3C-IF.
Identifier: DOID:0111200
Synonyms: autosomal dominant distal juvenile spinal muscular atrophy type 1; dHMN1; distal hereditary motor neuronopathy type 1; distal hereditary motor neuropathy, type 1; distal hereditary motor neuropathy, type I; distal spinal muscular atrophy, juvenile, autosomal dominant, I
Parent terms: is a autosomal dominant distal hereditary motor neuronopathy; is a Charcot-Marie-Tooth disease
